Acromesomelic dysplasia, Hunter-Thompson type ORPHA:968
Homo sapiens, Enrichr library Orphanet Augmented 2021

Set type: genes associated with a disease
Resource: http://www.orphadata.org/

Genes (101):
ADAM12, ADAMTS12, ADAMTSL1, APCDD1L, ARSJ, AXL, BDKRB1, BDNF, C8orf48, CALU, CAVIN1, CCBE1, CCDC80, CCIN, CDH11, CDK15, CEMIP, CERCAM, CLMP, CMKLR2, COL12A1, COL1A1, COL1A2, COL6A3, COL8A1,
CREB3L1, CTF1, CTHRC1, DIRC1, EFEMP2, EHD2, FAM114A1, FAM180A, FAP, FBN1, FGF5, FKBP14, FN1, FOXC2, FOXL1, GDF5, GDF6, GLIS1, GLT8D2, GPX8, GREM1, HAS2, IGFBP6, ITGA11, ITGBL1,
KCNK2, KRT34, LARP6, LAYN, LOX, LOXL1, LOXL2, LRRC15, LRRC17, LRRN4CL, LTBP2, MARCHF4, MEDAG, MGARP, MRGPRF, MXRA7, NGF, NNMT, OSR1, P3H1, P4HA2, P4HA3, PAMR1, PAPPA, PCOLCE,
POSTN, PRR16, PRRX1, PSG5, PTX3, RGS4, RPL29P19, RPSAP52, SERPINE1, SLC66A1LP, SNAI2, SPOCD1, SRPX, SRPX2, SSC5D, SYDE1, SYNC, TGFB1I1, TNC, TNFRSF11B, TRAM2, TWIST2, VASN, VEGFC, VGLL3,
WNT5B
